cardiac muscle cell development
Macaca mulatta, Gene Ontology annotations

The process whose specific outcome is the progression of a cardiac muscle cell over time, from its formation to the mature state.

Identifier: GO:0055013
Synonyms: cardiac muscle fiber development; cardiac muscle fibre development; cardiomyocyte cell development; heart muscle cell development
Parent terms: is a striated muscle cell development; is a cardiac cell development; part of cardiac muscle cell differentiation
Child terms with annotated genes: cardiac myofibril assembly (8); atrial cardiac muscle cell development (1); ventricular cardiac muscle cell development (4); cardiac pacemaker cell development (7)
Aspect: biological process
Evidence codes: IBA biological aspect of ancestor; IEA electronic annotation; ISS sequence or structural similarity

Genes annotated directly (2):
- CXADR (CXADR Ig-like cell adhesion molecule): involved in, ISS
- LRRC10 (leucine rich repeat containing 10): involved in, IBA

Genes annotated directly: involved in, IEA (7):
- ACTN2 (actinin alpha 2)
- MYH11 (myosin heavy chain 11)
- PRICKLE1 (prickle planar cell polarity protein 1)
- ALPK2 (alpha kinase 2)
- ASB2 (ankyrin repeat and SOCS box containing 2)
- TTN (titin)
- PLEC (plectin)

Further genes annotated to more specific terms (17):
BMP10, BMPR1A, CSRP3, FHOD3, HEY2, ISL1, MAML1, NEBL, NKX2-6, NRAP, PDGFRA, PDGFRB, PROX1, SHOX2, TBX18, TBX3, TBX5
